Disease: congenital myopathy 13
Species: Rattus norvegicus
Database: Alliance of Genome Resources disease annotations
Description: A congenital myopathy that is characterized by congenital weakness, arthrogryposis, cleft palate, ptosis, myopathic facies, short stature, kykphoscoliosis, talipes deformities and susceptibility to malignant hyperthermia provoked by anesthesia and that has material basis in homozygous mutation in the STAC3 gene on chromosome 12q13.
Identifier: DOID:0060346
Synonyms: Bailey-Bloch congenital myopathy; Baily-Bloch congenital myopathy; CMYO13; CMYP13; congenital myopathy cleft palate and malignant hyperthermia; congenital myopathy, with cleft palate and malignant hyperthermia
Parent terms: is a autosomal recessive disease; is a congenital myopathy; is a cleft palate; is a malignant hyperthermia
Evidence codes: IEA electronic annotation

Associated genes (1):
- Stac3 (SH3 and cysteine rich domain 3): implicated via orthology, IEA based on STAC3 (Hsa), stac3 (Dre)
